Disease: PrP systemic amyloidosis
Species: Homo sapiens
Database: Orphanet rare diseases and associated genes
Description: A rare, autosomal dominant neurological disorder due to truncation mutations of the prion protein gene PRNP (20p13) leading to deposition of prion protein amyloid. Onset is usually in the fourth decade of life and reported clinical manifestations include diarrhea, nausea, autonomic failure (areflexia, weakness), neurogenic bladder and urinary infections.
Identifier: ORPHA:397606
Parent terms: is a Rare intestinal disease; is a Autosomal dominant hereditary sensory and autonomic neuropathy; is a Inherited human prion disease

Associated genes (1):
- PRNP (prion protein (Kanno blood group)): disease-causing germline mutation(s), PMID:24224623
